Gene set: REACTOME_NCAM1_INTERACTIONS
Species: Mus musculus
Database: MSigDB 2026.2.Mm, Reactome pathways
Description: NCAM1 interactions
Exact source: R-MMU-419037

Members (17):
Col2a1, Col3a1, Col4a1, Col4a2, Col5a1, Col5a2, Col5a3, Col6a1, Col6a2, Col6a3, Col6a5, Col6a6, Col9a1, Col9a2, Col9a3, St8sia2, St8sia4
